Organism: Mus musculus
Source: CellMarker 2.0 (part 2 of 2)
Tissue: Brain
Condition: normal

Marker genes, continued:
- Syt12: single-cell sequencing (PMID 30078709)
- Sec31a: single-cell sequencing (PMID 30078709)
- Jsrp1: single-cell sequencing (PMID 30078709)
- Hsf4: single-cell sequencing (PMID 30078709)
- Mtfp1 (mitochondrial fission process 1): single-cell sequencing (PMID 30078709)
- Dusp28: single-cell sequencing (PMID 30078709)
- Bend6: single-cell sequencing (PMID 30078709)
- Ddx41: single-cell sequencing (PMID 30078709)
- Lhfp: single-cell sequencing (PMID 30078709)
- Prepl (prolyl endopeptidase-like): single-cell sequencing (PMID 30078709)
- Rad21: single-cell sequencing (PMID 30078709)
- Tlr5: single-cell sequencing (PMID 30078709)
- Cables2 (CDK5 and Abl enzyme substrate 2): single-cell sequencing (PMID 30078709)
- Med24: single-cell sequencing (PMID 30078709)
- Rabgap1l: single-cell sequencing (PMID 30078709)
- Trhde: single-cell sequencing (PMID 30078709)
- Ldb3 (LIM domain binding 3): single-cell sequencing (PMID 30078709)
- Kctd8: single-cell sequencing (PMID 30078709)
- Tmem135: single-cell sequencing (PMID 30078709)
- Ttc9b: single-cell sequencing (PMID 30078709)
- Seh1l: single-cell sequencing (PMID 30078709)
- Gpr22: single-cell sequencing (PMID 30078709)
- Ccdc28a: single-cell sequencing (PMID 30078709)
- Paqr9: single-cell sequencing (PMID 30078709)
- Ifngr2: single-cell sequencing (PMID 30078709)
- Phf24: single-cell sequencing (PMID 30078709)
- Nacad: single-cell sequencing (PMID 30078709)
- Cox8b: single-cell sequencing (PMID 30078709)
- Endod1: single-cell sequencing (PMID 30078709)
- St3gal1: single-cell sequencing (PMID 30078709)
- Ncaph2 (non-SMC condensin II complex, subunit H2): single-cell sequencing (PMID 30078709)
- Rtn2: single-cell sequencing (PMID 30078709)
- Rnf157: single-cell sequencing (PMID 30078709)
- Slc22a23: single-cell sequencing (PMID 30078709)
- 6330409D20Rik: single-cell sequencing (PMID 30078709)
- Pecr: single-cell sequencing (PMID 30078709)
- Mtfr1: single-cell sequencing (PMID 30078709)
- Arl6ip4 (ADP-ribosylation factor-like 6 interacting protein 4): single-cell sequencing (PMID 30078709)
- Thsd7b: single-cell sequencing (PMID 30078709)
- Pard6a: single-cell sequencing (PMID 30078709)
- Tfip11: single-cell sequencing (PMID 30078709)
- Plekhm3: single-cell sequencing (PMID 30078709)
- Cetn2: single-cell sequencing (PMID 30078709)
- Ube3b: single-cell sequencing (PMID 30078709)
- Apbb2: single-cell sequencing (PMID 30078709)
- Eno4: single-cell sequencing (PMID 30078709)
- Zfp422: single-cell sequencing (PMID 30078709)
- Bola3: single-cell sequencing (PMID 30078709)
- Clstn3: single-cell sequencing (PMID 30078709)
- Iqgap1: single-cell sequencing (PMID 30078709)
- Ankrd9: single-cell sequencing (PMID 30078709)
- Cs: single-cell sequencing (PMID 30078709)
- Rab11fip4: single-cell sequencing (PMID 30078709)
- Hebp2 (heme binding protein 2): single-cell sequencing (PMID 30078709)
- Ccdc9b (coiled-coil domain containing 9B): reported as A430105I19Rik; single-cell sequencing (PMID 30078709)
- Ciart: single-cell sequencing (PMID 30078709)
- Selenom: reported as Selm; single-cell sequencing (PMID 30078709)
- Cdr1: single-cell sequencing (PMID 30078709)
- 4930506C21Rik (RIKEN cDNA 4930506C21 gene): single-cell sequencing (PMID 30078709)
- Mif: single-cell sequencing (PMID 30078709)
- Chrac1: single-cell sequencing (PMID 30078709)
- Slc17a7: single-cell sequencing (PMID 30078709)
- Pacsin1 (protein kinase C and casein kinase substrate in neurons 1): single-cell sequencing (PMID 30078709)
- Eif2ak4: single-cell sequencing (PMID 30078709)
- Amer2: single-cell sequencing (PMID 30078709)
- Angel1: single-cell sequencing (PMID 30078709)
- Spata13: single-cell sequencing (PMID 30078709)
- Dip2a (disco interacting protein 2 homolog A): single-cell sequencing (PMID 30078709)
- Kcnc3 (potassium voltage gated channel, Shaw-related subfamily, member 3): single-cell sequencing (PMID 30078709, 30078710)
- Kctd1: single-cell sequencing (PMID 30078709)
- Abcb7: single-cell sequencing (PMID 30078709)
- Cmc1: single-cell sequencing (PMID 30078709)
- Eif1ad (eukaryotic translation initiation factor 1A domain containing): single-cell sequencing (PMID 30078709)
- Tubgcp3: single-cell sequencing (PMID 30078709)
- Rgs7bp: single-cell sequencing (PMID 30078709)
- Paqr8: single-cell sequencing (PMID 30078709)
- Zfyve28: single-cell sequencing (PMID 30078709)
- Cpt1b: single-cell sequencing (PMID 30078709)
- Fat1: single-cell sequencing (PMID 30078709)
- Kat6a (K(lysine) acetyltransferase 6A): single-cell sequencing (PMID 30078709)
- Nexn: single-cell sequencing (PMID 30078709)
- 2310040G24Rik: single-cell sequencing (PMID 30078709)
- Dusp19: single-cell sequencing (PMID 30078709)
- Ppp3cc (protein phosphatase 3, catalytic subunit, gamma isoform): single-cell sequencing (PMID 30078709)
- Lmo1 (LIM domain only 1): single-cell sequencing (PMID 30078709)
- Snn: single-cell sequencing (PMID 30078709)
- Shisa4: single-cell sequencing (PMID 30078709)
- Hspa4l: single-cell sequencing (PMID 30078709)
- Pik3cb: single-cell sequencing (PMID 30078709)
- R3hcc1: single-cell sequencing (PMID 30078709)
- Dzip1: single-cell sequencing (PMID 30078709)
- Ddx1: single-cell sequencing (PMID 30078709)
- Cabp1: single-cell sequencing (PMID 30078709)
- Nsa2: single-cell sequencing (PMID 30078709)
- Zcrb1: single-cell sequencing (PMID 30078709)
- Gmpr: single-cell sequencing (PMID 30078709)
- Dync2h1: single-cell sequencing (PMID 30078709)
- Pcsk2: single-cell sequencing (PMID 30078709)
- Rnf115: single-cell sequencing (PMID 30078709)
- Igsf3: single-cell sequencing (PMID 30078709)
- Rab6b: single-cell sequencing (PMID 30078709)
- Spring1: reported as 2410131K14Rik; single-cell sequencing (PMID 30078709)
- Hsph1: single-cell sequencing (PMID 30078709)
- Fam20c: single-cell sequencing (PMID 30078709)
- Gpat3: reported as Agpat9; single-cell sequencing (PMID 30078709)
- Rasgrp4: single-cell sequencing (PMID 30078709)
- Nherf2: single-cell sequencing (PMID 30078709)
- Cntn5: single-cell sequencing (PMID 30078709)
- Zfp397: single-cell sequencing (PMID 30078709)
- Mrpl4: single-cell sequencing (PMID 30078709)
- Osbpl1a: single-cell sequencing (PMID 30078709)
- Atp13a2: single-cell sequencing (PMID 30078709)
- Kcna1: single-cell sequencing (PMID 30078709)
- Oprl1: single-cell sequencing (PMID 30078709)
- Usp33: single-cell sequencing (PMID 30078709)
- Dld: single-cell sequencing (PMID 30078709)
- Dhx16: single-cell sequencing (PMID 30078709)
- Gng7: single-cell sequencing (PMID 30078709)
- Ddx25: single-cell sequencing (PMID 30078709)
- Sema3d: single-cell sequencing (PMID 30078709)
- Uvrag: single-cell sequencing (PMID 30078709)
- Atf6b: single-cell sequencing (PMID 30078709)
- Gpatch1: single-cell sequencing (PMID 30078709)
- Cdh18: single-cell sequencing (PMID 30078709)
- Ube2e2: single-cell sequencing (PMID 30078709)
- Nefl: single-cell sequencing (PMID 30078710)
- Naa35: single-cell sequencing (PMID 30078709)
- Fgf18 (fibroblast growth factor 18): single-cell sequencing (PMID 30078709)
- Nop56: single-cell sequencing (PMID 30078709)
- Brsk1: single-cell sequencing (PMID 30078709)
- Rtkn: single-cell sequencing (PMID 30078709)
- Mapre3: single-cell sequencing (PMID 30078709)
- Wipf3: single-cell sequencing (PMID 30078709)
- Mrps9: single-cell sequencing (PMID 30078709)
- Thoc5: single-cell sequencing (PMID 30078709)
- Coro6: single-cell sequencing (PMID 30078709)
- Zfp672 (zinc finger protein 672): single-cell sequencing (PMID 30078709)
- Tmod1: single-cell sequencing (PMID 30078709)
- Cdc42ep3: single-cell sequencing (PMID 30078709)
- Avpi1 (arginine vasopressin-induced 1): single-cell sequencing (PMID 30078709)
- Tdp2: single-cell sequencing (PMID 30078709)
- Cib2: single-cell sequencing (PMID 30078709)
- Zdhhc5 (zinc finger, DHHC domain containing 5): single-cell sequencing (PMID 30078709)
- Dtd2: single-cell sequencing (PMID 30078709)
- Tacc2: single-cell sequencing (PMID 30078709)
- Kcnc1: single-cell sequencing (PMID 30078709)
- Wwp1: single-cell sequencing (PMID 30078709)
- Mvb12b: single-cell sequencing (PMID 30078709)
- Ugcg: single-cell sequencing (PMID 30078709)
- Rap2a: single-cell sequencing (PMID 30078709)
- Kcnma1: single-cell sequencing (PMID 30078709)
- Fuom: single-cell sequencing (PMID 30078709)
- Dhrs11: single-cell sequencing (PMID 30078709)
- Ethe1: single-cell sequencing (PMID 30078709)
- Copb2: single-cell sequencing (PMID 30078709)
- Usp14: single-cell sequencing (PMID 30078709)
- Dop1b: reported as Dopey2; single-cell sequencing (PMID 30078709)
- Ank1: single-cell sequencing (PMID 30078709)
- Pnpla3: single-cell sequencing (PMID 30078709)
- Ebag9: single-cell sequencing (PMID 30078709)
- Rab3ip: single-cell sequencing (PMID 30078709)
- Fh1: single-cell sequencing (PMID 30078709)
- Ank3: single-cell sequencing (PMID 30078709)
- Ptcd1: single-cell sequencing (PMID 30078709)
- Dkc1 (dyskeratosis congenita 1, dyskerin): single-cell sequencing (PMID 30078709)
- Specc1 (sperm antigen with calponin homology and coiled-coil domains 1): single-cell sequencing (PMID 30078709)
- Rcan2: single-cell sequencing (PMID 30078709)
- Mrpl11: single-cell sequencing (PMID 30078709)
- Abcg4 (ATP binding cassette subfamily G member 4): single-cell sequencing (PMID 30078709)
- Matcap1: single-cell sequencing (PMID 30078709)
- Usp8: single-cell sequencing (PMID 30078709)
- Mrtfb: reported as Mkl2; single-cell sequencing (PMID 30078709)
- Cyfip2: single-cell sequencing (PMID 30078709)
- Kcnip3: single-cell sequencing (PMID 30078709)
- Runx1: single-cell sequencing (PMID 30078709)
- Ogfr: single-cell sequencing (PMID 30078709)
- Rtca: single-cell sequencing (PMID 30078709)
- Nrp2: single-cell sequencing (PMID 30078709)
- Ctbp1: single-cell sequencing (PMID 30078709)
- Tagln3: single-cell sequencing (PMID 30078709)
- Camsap1: single-cell sequencing (PMID 30078709)
- Rasl10b: single-cell sequencing (PMID 30078709)
- Bfar: single-cell sequencing (PMID 30078709)
- Mfhas1: single-cell sequencing (PMID 30078709)
- Rbfox3: single-cell sequencing (PMID 30078709)
- Dlat (dihydrolipoamide S-acetyltransferase): single-cell sequencing (PMID 30078709)
- Cntnap1: single-cell sequencing (PMID 30078709)
- B4galt7: single-cell sequencing (PMID 30078709)
- Gart: single-cell sequencing (PMID 30078709)
- Aifm3: single-cell sequencing (PMID 30078709)
- Dcun1d2: single-cell sequencing (PMID 30078709)
- Cnnm2: single-cell sequencing (PMID 30078709)
- Sf3a2: single-cell sequencing (PMID 30078709)
- Btg1: single-cell sequencing (PMID 30078709)
- B3gnt2 (UDP-GlcNAc:betaGal beta-1,3-N-acetylglucosaminyltransferase 2): single-cell sequencing (PMID 30078709)
- Atp6v1g2: single-cell sequencing (PMID 30078709)
- Etf1: single-cell sequencing (PMID 30078709)
- Atxn2: single-cell sequencing (PMID 30078709)
- Strip2 (striatin interacting protein 2): single-cell sequencing (PMID 30078709)
- G0s2: single-cell sequencing (PMID 30078709)
- Gls: single-cell sequencing (PMID 30078709)
- Lmbr1: single-cell sequencing (PMID 30078709)
- Ptpn3: single-cell sequencing (PMID 30078709)
- Gnaz: single-cell sequencing (PMID 30078709)
- Aph1a: single-cell sequencing (PMID 30078709)
- Relt: single-cell sequencing (PMID 30078709)
- Spsb4: single-cell sequencing (PMID 30078709)
- Aldh1a3: single-cell sequencing (PMID 30078709)
- Rars2: single-cell sequencing (PMID 30078709)
- A930006K02Rik: single-cell sequencing (PMID 30078709)
- Ddah1: single-cell sequencing (PMID 30078709)
- Mtus1: single-cell sequencing (PMID 30078709)
- Rpp21: single-cell sequencing (PMID 30078709)
- Akain1: reported as A330050F15Rik; single-cell sequencing (PMID 30078709)
- Iffo2: single-cell sequencing (PMID 30078709)
- Pet100: single-cell sequencing (PMID 30078709)
- Myrip: single-cell sequencing (PMID 30078709)
- Fkbp1b (FK506 binding protein 1b): single-cell sequencing (PMID 30078709)
- Zscan21: single-cell sequencing (PMID 30078709)
- 1700030K09Rik: single-cell sequencing (PMID 30078709)
- Robo1: single-cell sequencing (PMID 30078709)
- Insyn1: reported as 6030419C18Rik; single-cell sequencing (PMID 30078709)
- Fbxo32: single-cell sequencing (PMID 30078709)
- Rdh14: single-cell sequencing (PMID 30078709)
- Traf3: single-cell sequencing (PMID 30078709)
- Vcf2: single-cell sequencing (PMID 30078709)
- Sgsm1: single-cell sequencing (PMID 30078709)
- Clip4: single-cell sequencing (PMID 30078709)
- Nckap1: single-cell sequencing (PMID 30078709)
- Rhof: single-cell sequencing (PMID 30078709)
- Ppargc1b: single-cell sequencing (PMID 30078709)
- Fbxo31: single-cell sequencing (PMID 30078709)
- Mrs2: single-cell sequencing (PMID 30078709)
- Lgi3: single-cell sequencing (PMID 30078709)
- Gnal: single-cell sequencing (PMID 30078709)
- Pdp1: single-cell sequencing (PMID 30078709)
- Tab1: single-cell sequencing (PMID 30078709)
- Aar2: single-cell sequencing (PMID 30078709)
- Pld5: single-cell sequencing (PMID 30078709)
- Slc25a25: single-cell sequencing (PMID 30078709)
- Vps36 (vacuolar protein sorting 36): single-cell sequencing (PMID 30078709)
- Uap1: single-cell sequencing (PMID 30078709)
- Ankrd55: single-cell sequencing (PMID 30078709)
- Vkorc1l1: single-cell sequencing (PMID 30078709)
- Prmt9: single-cell sequencing (PMID 30078709)
- Ppp1r9a: single-cell sequencing (PMID 30078709)
- Ube2v2: single-cell sequencing (PMID 30078709)
- Mcf2l: single-cell sequencing (PMID 30078709)
- Kpna6: single-cell sequencing (PMID 30078709)
- Rnf11: single-cell sequencing (PMID 30078709)
- Cat: single-cell sequencing (PMID 30078709)
- Flt3: single-cell sequencing (PMID 30078709)
- Spire2 (spire type actin nucleation factor 2): single-cell sequencing (PMID 30078709)
- Lrrc45: single-cell sequencing (PMID 30078709)
- Zfp770: single-cell sequencing (PMID 30078709)
- Zfp804a: single-cell sequencing (PMID 30078709)
- Pbx1: single-cell sequencing (PMID 30078709)
- St3gal3: single-cell sequencing (PMID 30078709)
- Fat3: single-cell sequencing (PMID 30078709)
- Klhdc8a: single-cell sequencing (PMID 30078709)
- Setx: single-cell sequencing (PMID 30078709)
- Tmem94: single-cell sequencing (PMID 30078709)
- Steap2: single-cell sequencing (PMID 30078709)
- Magee1: single-cell sequencing (PMID 30078709)
- Slc48a1: single-cell sequencing (PMID 30078709)
- Grm7: single-cell sequencing (PMID 30078709)
- Ypel4: single-cell sequencing (PMID 30078709)
- Msh6: single-cell sequencing (PMID 30078709)
- Resp18: single-cell sequencing (PMID 30078709)
- Pdxp: single-cell sequencing (PMID 30078709)
- Tubgcp5: single-cell sequencing (PMID 30078709)
- Cacng2: single-cell sequencing (PMID 30078709)
- Nkapd1: reported as AU019823; single-cell sequencing (PMID 30078709)
- Hapln1: single-cell sequencing (PMID 30078709)
- Ints15: single-cell sequencing (PMID 30078709)
- Tpgs2: single-cell sequencing (PMID 30078709)
- Kcna2: single-cell sequencing (PMID 30078709)
- Morc3: single-cell sequencing (PMID 30078709)
- Hcn2: single-cell sequencing (PMID 30078709)
- Commd2: single-cell sequencing (PMID 30078709)
- Arfgef1: single-cell sequencing (PMID 30078709)
- Riok3: single-cell sequencing (PMID 30078709)
- Myadml2: single-cell sequencing (PMID 30078709)
- Prpf19: single-cell sequencing (PMID 30078709)
- Ciao3: reported as Narfl; single-cell sequencing (PMID 30078709)
- Rtn4rl2: single-cell sequencing (PMID 30078709)
- Ola1: single-cell sequencing (PMID 30078709)
- Dhdds: single-cell sequencing (PMID 30078709)
- Pten (phosphatase and tensin homolog): single-cell sequencing (PMID 30078709)
- Flywch1: single-cell sequencing (PMID 30078709)
- Pim3: single-cell sequencing (PMID 30078709)
- Scn1a (sodium channel, voltage-gated, type I, alpha): single-cell sequencing (PMID 30078709)
- Egln2 (egl-9 family hypoxia-inducible factor 2): single-cell sequencing (PMID 30078709)
- Peg13: single-cell sequencing (PMID 30078709)
- Slc25a46: single-cell sequencing (PMID 30078709)
- Itpkc: single-cell sequencing (PMID 30078709)
- Trpm2: single-cell sequencing (PMID 30078709)
- Chn1: single-cell sequencing (PMID 30078709)
- Abcd2: single-cell sequencing (PMID 30078709)
- Rcan1: single-cell sequencing (PMID 30078709)
- Plcb1: single-cell sequencing (PMID 30078709)
- Sh3bp5l: single-cell sequencing (PMID 30078709)
- Zfp385a: single-cell sequencing (PMID 30078709)
- Silc1: single-cell sequencing (PMID 30078709)
- Mtus2: single-cell sequencing (PMID 30078709)
- Ca7: single-cell sequencing (PMID 30078709)
- Qrich1: single-cell sequencing (PMID 30078709)
- Tmem181c-ps: single-cell sequencing (PMID 30078709)
- Mcl1 (myeloid cell leukemia sequence 1): single-cell sequencing (PMID 30078709)
- Tpm1: single-cell sequencing (PMID 30078709)
- Cast: single-cell sequencing (PMID 30078709)
- Max: single-cell sequencing (PMID 30078709)
- Nmrk1 (nicotinamide riboside kinase 1): single-cell sequencing (PMID 30078709)
- Rpl7l1: single-cell sequencing (PMID 30078709)
- Nmnat1: single-cell sequencing (PMID 30078709)
- B3galt1: single-cell sequencing (PMID 30078709)
- Gria3 (glutamate receptor, ionotropic, AMPA3 (alpha 3)): single-cell sequencing (PMID 30078709)
- Syt2: single-cell sequencing (PMID 30078709)
- Stard3: single-cell sequencing (PMID 30078709)
- Clec2l: single-cell sequencing (PMID 30078709)
- Kank1: single-cell sequencing (PMID 30078709)
- Esyt1: single-cell sequencing (PMID 30078709)
- Pptc7 (PTC7 protein phosphatase homolog): single-cell sequencing (PMID 30078709)
- Kcnn2: single-cell sequencing (PMID 30078709)
- Zfp971: reported as Etohi1; single-cell sequencing (PMID 30078709)
- Map6: single-cell sequencing (PMID 30078709)
- Celsr2: single-cell sequencing (PMID 30078709)
- Dbn1: single-cell sequencing (PMID 30078709)
- Mpi: single-cell sequencing (PMID 30078709)
- Tecpr2: single-cell sequencing (PMID 30078709)
- Bin1: single-cell sequencing (PMID 30078709)
- Pip4k2a: single-cell sequencing (PMID 30078709)
- Prkcb: single-cell sequencing (PMID 30078709)
- Entrep1: single-cell sequencing (PMID 30078709)
- Ppm1j: single-cell sequencing (PMID 30078709)
- Epb41l1 (erythrocyte membrane protein band 4.1 like 1): single-cell sequencing (PMID 30078709)
- Esrrg: single-cell sequencing (PMID 30078709)
- Mul1: single-cell sequencing (PMID 30078709)
- Fndc10: reported as B930041F14Rik; single-cell sequencing (PMID 30078709)
- Faah: single-cell sequencing (PMID 30078709)
- B3galt2: single-cell sequencing (PMID 30078709)
- Sugp2: single-cell sequencing (PMID 30078709)
- Sep4: single-cell sequencing (PMID 30078709)
- Gpr137b-ps: single-cell sequencing (PMID 30078709)
- Tpbgl: single-cell sequencing (PMID 30078709)
- Siah3: single-cell sequencing (PMID 30078709)
- Ttc39a: single-cell sequencing (PMID 30078709)
- Atxn7l3: single-cell sequencing (PMID 30078709)
- Heatr5a: single-cell sequencing (PMID 30078709)
- 1700066M21Rik: single-cell sequencing (PMID 30078709)
- Entpd3: single-cell sequencing (PMID 30078709)
- E2f6: single-cell sequencing (PMID 30078709)
- Jun: single-cell sequencing (PMID 30078709)
- Ankrd33b: single-cell sequencing (PMID 30078709)
- Lypla1 (lysophospholipase 1): single-cell sequencing (PMID 30078709)
- Nae1: single-cell sequencing (PMID 30078709)
- Rab15: single-cell sequencing (PMID 30078709)
- Sphk1: single-cell sequencing (PMID 30078709)
- Rimkla (ribosomal modification protein rimK-like family member A): single-cell sequencing (PMID 30078709)
- Hycc2: single-cell sequencing (PMID 30078709)
- Snrpd3: single-cell sequencing (PMID 30078709)
- Lhfpl4: single-cell sequencing (PMID 30078709)
- 6430548M08Rik: single-cell sequencing (PMID 30078709)
- Plppr3: single-cell sequencing (PMID 30078709)
- Ssbp3: single-cell sequencing (PMID 30078709)
- Fndc4: single-cell sequencing (PMID 30078709)
- Zfp322a: single-cell sequencing (PMID 30078709)
- Srrm4: single-cell sequencing (PMID 30078709)
- Sv2c: single-cell sequencing (PMID 30078709)
- Atp2b3: single-cell sequencing (PMID 30078709)
- Tcea2 (transcription elongation factor A (SII), 2): single-cell sequencing (PMID 30078709)
- Obi1: reported as Rnf219; single-cell sequencing (PMID 30078709)
- Adss1: single-cell sequencing (PMID 30078709)
- Fam78a: single-cell sequencing (PMID 30078709)
- Dnajb14: single-cell sequencing (PMID 30078709)
- Ttc39b: single-cell sequencing (PMID 30078709)
- Cep57: single-cell sequencing (PMID 30078709)
- Six4: single-cell sequencing (PMID 30078709)
- Rcc2 (regulator of chromosome condensation 2): single-cell sequencing (PMID 30078709)
- Rap1a: single-cell sequencing (PMID 30078709)
- Vstm5: single-cell sequencing (PMID 30078709)
- Ppp2r2c (protein phosphatase 2, regulatory subunit B, gamma): single-cell sequencing (PMID 30078709)
- Grsf1: single-cell sequencing (PMID 30078709)
- Ecpas: reported as AI314180; single-cell sequencing (PMID 30078709)
- Ipo11 (importin 11): single-cell sequencing (PMID 30078709)
- Rapgef4: single-cell sequencing (PMID 30078709)
- Synj2: single-cell sequencing (PMID 30078709)
- Klhl32 (kelch-like 32): single-cell sequencing (PMID 30078709)
- Mettl22: single-cell sequencing (PMID 30078709)
- Men1: single-cell sequencing (PMID 30078709)
- Tfdp2: single-cell sequencing (PMID 30078709)
- Mgat3: single-cell sequencing (PMID 30078709)
- Xylt2: single-cell sequencing (PMID 30078709)
- Mtss2: reported as Mtss1l; single-cell sequencing (PMID 30078709)
- Ddx27: single-cell sequencing (PMID 30078709)
- Tm6sf1: single-cell sequencing (PMID 30078709)
- Tmem179: single-cell sequencing (PMID 30078709)
- Mast1: single-cell sequencing (PMID 30078709)
- Ano4: single-cell sequencing (PMID 30078709)
- Pak1: single-cell sequencing (PMID 30078709)
- Kcns3: single-cell sequencing (PMID 30078709)
- Llph: single-cell sequencing (PMID 30078709)
- Irs2: single-cell sequencing (PMID 30078709)
- B4galnt1: single-cell sequencing (PMID 30078709)
- Mlxip: single-cell sequencing (PMID 30078709)
- Hivep2: single-cell sequencing (PMID 30078709)
- Rcbtb1: single-cell sequencing (PMID 30078709)
- Cep97: single-cell sequencing (PMID 30078709)
- Gcnt4: single-cell sequencing (PMID 30078709)
- Rab11fip5: single-cell sequencing (PMID 30078709)
- Map7d1: single-cell sequencing (PMID 30078709)
- Ntm: single-cell sequencing (PMID 30078709)
- Mrps2: single-cell sequencing (PMID 30078709)
- Ttc17: single-cell sequencing (PMID 30078709)
- Sulf2: single-cell sequencing (PMID 30078709)
- Rnf123: single-cell sequencing (PMID 30078709)
- Slc20a1 (solute carrier family 20, member 1): single-cell sequencing (PMID 30078709)
- Cox11 (cytochrome c oxidase assembly protein 11, copper chaperone): single-cell sequencing (PMID 30078709)
- Slc35b4: single-cell sequencing (PMID 30078709)
- Fbxo40: single-cell sequencing (PMID 30078709)
- Glrx2: single-cell sequencing (PMID 30078709)
- Ugp2: single-cell sequencing (PMID 30078709)
- Msantd3: single-cell sequencing (PMID 30078709)
- Sppl2a: single-cell sequencing (PMID 30078709)
- Gm13629: single-cell sequencing (PMID 30078709)
- Mrpl18: single-cell sequencing (PMID 30078709)
- Isl2: single-cell sequencing (PMID 30078709)
- Dnajc28: single-cell sequencing (PMID 30078709)
- Mrpl45: single-cell sequencing (PMID 30078709)
- Pfkp: single-cell sequencing (PMID 30078709)
- Rtn4ip1: single-cell sequencing (PMID 30078709)
- Nfkb1: single-cell sequencing (PMID 30078709)
- Chchd7: single-cell sequencing (PMID 30078709)
- 5031439G07Rik: single-cell sequencing (PMID 30078709)
- Gipc1: single-cell sequencing (PMID 30078709)
- Kcns1: single-cell sequencing (PMID 30078709)
- Dchs1: single-cell sequencing (PMID 30078709)
- Patl1 (protein associated with topoisomerase II homolog 1 (yeast)): single-cell sequencing (PMID 30078709)
- Pfkm: single-cell sequencing (PMID 30078709)
- Thoc1: single-cell sequencing (PMID 30078709)
- Epn3: single-cell sequencing (PMID 30078709)
- Kcnab3: single-cell sequencing (PMID 30078709)
- Dtnbp1: single-cell sequencing (PMID 30078709)
- Atf4: single-cell sequencing (PMID 30078709)
- Plxna4: single-cell sequencing (PMID 30078709)
- Ppp1r12c: single-cell sequencing (PMID 30078709)
- Oxnad1: single-cell sequencing (PMID 30078709)
- Tmem63b (transmembrane protein 63b): single-cell sequencing (PMID 30078709)
- Cerk: single-cell sequencing (PMID 30078709)
- Kctd7: single-cell sequencing (PMID 30078709)
- Rtn4rl1: single-cell sequencing (PMID 30078709)
- Nol4: single-cell sequencing (PMID 30078709)
- Psme3: single-cell sequencing (PMID 30078709)
- Ube2n: single-cell sequencing (PMID 30078709)
- 1700025G04Rik: single-cell sequencing (PMID 30078709)
- B4galt6: single-cell sequencing (PMID 30078709)
- Atg101 (autophagy related 101): single-cell sequencing (PMID 30078709)
- Rasgrp2: single-cell sequencing (PMID 30078709)
- Abt1: single-cell sequencing (PMID 30078709)
- Zyx: single-cell sequencing (PMID 30078709)
- Nedd9: single-cell sequencing (PMID 30078709)
- Dock9 (dedicator of cytokinesis 9): single-cell sequencing (PMID 30078709)
- Sirt5: single-cell sequencing (PMID 30078709)
- Fundc2: single-cell sequencing (PMID 30078709)
- Sema3e: single-cell sequencing (PMID 30078709)
- Pik3r1: single-cell sequencing (PMID 30078709)
- Herpud1: single-cell sequencing (PMID 30078709)
- Sptbn4: single-cell sequencing (PMID 30078709)
- Ttc39aos1: single-cell sequencing (PMID 30078709)
- Slc35a3: single-cell sequencing (PMID 30078709)
- Slc11a2 (solute carrier family 11 (proton-coupled divalent metal ion transporters), member 2): single-cell sequencing (PMID 30078709)
- Ccdc184: single-cell sequencing (PMID 30078709)
- Ptpmt1: single-cell sequencing (PMID 30078709)
- Ppcs: single-cell sequencing (PMID 30078709)
- Armc1: single-cell sequencing (PMID 30078709)
- Pcsk5 (proprotein convertase subtilisin/kexin type 5): single-cell sequencing (PMID 30078709)
- Zfp521: single-cell sequencing (PMID 30078709)
- Pik3c2b: single-cell sequencing (PMID 30078709)
- Prr3: single-cell sequencing (PMID 30078709)
- Arl8a: single-cell sequencing (PMID 30078709)
- Gls2: single-cell sequencing (PMID 30078709)
- Pcm1: single-cell sequencing (PMID 30078709)
- Slc6a17: single-cell sequencing (PMID 30078709)
- Vps52: single-cell sequencing (PMID 30078709)
- Tor2a: single-cell sequencing (PMID 30078709)
- Brms1l: single-cell sequencing (PMID 30078709)
- Epb41l3: single-cell sequencing (PMID 30078709)
- Apoo: single-cell sequencing (PMID 30078709)
- Slco5a1: single-cell sequencing (PMID 30078709)
- Auts2: single-cell sequencing (PMID 30078709)
- Cep83 (centrosomal protein 83): single-cell sequencing (PMID 30078709)
- Dcbld2: single-cell sequencing (PMID 30078709)
- Iqsec2: single-cell sequencing (PMID 30078709)
- Cfap161: single-cell sequencing (PMID 30078709)
- Farp2: single-cell sequencing (PMID 30078709)
- Ptprr: single-cell sequencing (PMID 30078709)
- Exoc5: single-cell sequencing (PMID 30078709)
- Tmem240: single-cell sequencing (PMID 30078709)
- Rora: single-cell sequencing (PMID 30078709)
- Chordc1: single-cell sequencing (PMID 30078709)
- Uspl1: single-cell sequencing (PMID 30078709)
- Zfp511: single-cell sequencing (PMID 30078709)
- Cenpq: single-cell sequencing (PMID 30078709)
- Sucla2: single-cell sequencing (PMID 30078709)
- Smarcal1 (SNF2 related chromatin remodeling ATPase like 1): single-cell sequencing (PMID 30078709)
- Krt222: single-cell sequencing (PMID 30078709)
- Cadm1: single-cell sequencing (PMID 30078709)
- Cygb: single-cell sequencing (PMID 30078709)
- Zdhhc1: single-cell sequencing (PMID 30078709)
- Adap1: single-cell sequencing (PMID 30078709)
- Acaa1a: single-cell sequencing (PMID 30078709)
- Scrt1: single-cell sequencing (PMID 30078709)
- Sfxn3: single-cell sequencing (PMID 30078709)
- Kcnip2: single-cell sequencing (PMID 30078709)
- Herc3: single-cell sequencing (PMID 30078709)
- Uqcc1: single-cell sequencing (PMID 30078709)
- Nap1l2: single-cell sequencing (PMID 30078709)
- Azin1: single-cell sequencing (PMID 30078709)
- Ythdf1: single-cell sequencing (PMID 30078709)
- Bcat1: single-cell sequencing (PMID 30078709)
- Nat8l: single-cell sequencing (PMID 30078709)
- Uchl5 (ubiquitin carboxyl-terminal esterase L5): single-cell sequencing (PMID 30078709)
- B9d2: single-cell sequencing (PMID 30078709)
- Scarb2: single-cell sequencing (PMID 30078709)
- Hsd17b7: single-cell sequencing (PMID 30078709)
- Me3: single-cell sequencing (PMID 30078709)
- Nos1: single-cell sequencing (PMID 30078709)
- Fam13b: single-cell sequencing (PMID 30078709)
- Slc4a2: single-cell sequencing (PMID 30078709)
- Enah: single-cell sequencing (PMID 30078709)
- Vsnl1: single-cell sequencing (PMID 30078709)
- Tspyl5: single-cell sequencing (PMID 30078709)
- Arhgef6: single-cell sequencing (PMID 30078709)
- Clu: single-cell sequencing (PMID 30078709)
- Lingo1: single-cell sequencing (PMID 30078709)
- Slc25a36: single-cell sequencing (PMID 30078709)
- Chchd10: single-cell sequencing (PMID 30078709)
- Atm: single-cell sequencing (PMID 30078709)
- Tet1 (tet methylcytosine dioxygenase 1): single-cell sequencing (PMID 30078709)
- Casz1: single-cell sequencing (PMID 30078709)
- Erich3: single-cell sequencing (PMID 30078709)
- Add2: single-cell sequencing (PMID 30078709)
- Polr3b: single-cell sequencing (PMID 30078709)
- Fa2h: single-cell sequencing (PMID 30078709)
- Slc22a15: single-cell sequencing (PMID 30078709)
- Enpp4: single-cell sequencing (PMID 30078709)
- Bcan (brevican): single-cell sequencing (PMID 30078709)
- Cmpk2: single-cell sequencing (PMID 30078709)
- Msantd4: single-cell sequencing (PMID 30078709)
- Trim37: single-cell sequencing (PMID 30078709)
- Aldoc: single-cell sequencing (PMID 30078709)
- Commd9: single-cell sequencing (PMID 30078709)
- Csmd1: single-cell sequencing (PMID 30078709)
- Unc5a: single-cell sequencing (PMID 30078709)
- Aptx: single-cell sequencing (PMID 30078709)
- Agtpbp1: single-cell sequencing (PMID 30078709)
- Ckmt1 (creatine kinase, mitochondrial 1, ubiquitous): single-cell sequencing (PMID 30078709)
- Hmgb3: single-cell sequencing (PMID 30078709)
- Reep1: single-cell sequencing (PMID 30078709)
- Dbndd1: single-cell sequencing (PMID 30078709)

Cell type: Type I spiral ganglion neuron, Brain
Cell Ontology: CL:0011113
Papers: Sensory Neuron Diversity in the Inner Ear Is Shaped by Activity. Cell 2018 (PMID 30078709) | Hair Cell Mechanotransduction Regulates Spontaneous Activity and Spiral Ganglion Subtype Specification in the Auditory System. Cell 2018 (PMID 30078710)
